Organism: Mus musculus
Source: Mouse Genome Informatics, Mammalian Phenotype annotations of single-gene genotypes

Genes whose perturbation gives this phenotype (91):
- Plaa (phospholipase A2, activating protein): Plaa<em1Pmi>/Plaa<em1Pmi> PMID:28413018; Plaa<em1Pmi>/Plaa<tm1(NCOM)Cmhd> PMID:28413018
- Agrn (agrin): Agrn<tm1Jrs>/Agrn<tm1Jrs> PMID:8653788; Agrn<nmf380>/Agrn<nmf380> PMID:21890498; Agrn<Gt(Ex192)Byg>/Agrn<Gt(Ex192)Byg> PMID:11431694; 1 more
- Eef1a2 (eukaryotic translation elongation factor 1 alpha 2): Eef1a2<wst>/Eef1a2<wst> PMID:15835265
- Afg3l2 (AFG3-like AAA ATPase 2): Afg3l2<par>/Afg3l2<par> PMID:2917690
- Rnd3 (Rho family GTPase 3): Rnd3<Gt(OST364657)Lex>/Rnd3<Gt(OST364657)Lex> PMID:21552537
- Col13a1 (collagen, type XIII, alpha 1): Col13a1<tm3.1Pih>/Col13a1<tm3.1Pih> PMID:20844119; Col13a1<tm3.1Pih>/Col13a1<tm3.1Pih> PMID:28369367; Col13a1<tm4.1Pih>/Col13a1<tm4.1Pih> PMID:28369367
- Syne1 (spectrin repeat containing, nuclear envelope 1): Syne1<tm1Rexu>/Syne1<tm1Rexu> PMID:17267447
- Tmem106b (transmembrane protein 106B): Tmem106b<em1Damme>/Tmem106b<em1Damme> PMID:32160553
- Stac3 (SH3 and cysteine rich domain 3): Stac3<tm1a(KOMP)Wtsi>/Stac3<tm1a(KOMP)Wtsi> PMID:23818578
- Dtna (dystrobrevin alpha): Dtna<tm1Jrs>/Dtna<tm1Jrs> PMID:10719885
- Tardbp (TAR DNA binding protein): Tardbp<tm3.1Ckjs>/Tardbp<+> PMID:31964415
- Slc25a46 (solute carrier family 25, member 46): Slc25a46<atc>/Slc25a46<atc> PMID:28376086
- Egr2 (early growth response 2): Egr2<tm2Jmi>/Egr2<tm2Jmi> PMID:19244508
- Cacnb4 (calcium channel, voltage-dependent, beta 4 subunit): Cacnb4<lh>/Cacnb4<lh> PMID:17320843
- Ky (kyphoscoliosis peptidase): Ky<ky>/Ky<ky> PMID:11136708
- Musk (muscle, skeletal, receptor tyrosine kinase): Musk<tm1Gdy>/Musk<tm1Gdy> PMID:8653786; Musk<tm1.1Vwi>/Musk<tm2Vwi> PMID:18718936; Musk<tm1.2Ics>/Musk<tm1.2Ics> PMID:25810523
- Nes (nestin): Nes<tm1Nagy>/Nes<tm1Nagy> PMID:21832185
- Gdap1 (ganglioside-induced differentiation-associated-protein 1): Gdap1<tm1.2Geno>/Gdap1<tm1.2Geno> PMID:25860513
- Scyl1 (SCY1-like 1 (S. cerevisiae)): Scyl1<mdf>/Scyl1<mdf> PMID:7595654
- Rer1 (retention in endoplasmic reticulum sorting receptor 1): Rer1<Gt(RRN159)Byg>/Rer1<+> PMID:21187406
- Fgfbp1 (fibroblast growth factor binding protein 1): Fgfbp1<tm1Gvdz>/Fgfbp1<tm1Gvdz> PMID:28053031
- Ednrb (endothelin receptor type B): Ednrb<s-1Acrg>/Ednrb<s-9ThW> PMID:14729956
- Scn8a (sodium channel, voltage-gated, type VIII, alpha): Scn8a<med>/Scn8a<med> PMID:4315332
- Ighmbp2 (immunoglobulin mu DNA binding protein 2): Ighmbp2<nmd-2J>/Ighmbp2<nmd-2J> PMID:15269181; Ighmbp2<em1Cll>/Ighmbp2<em1Cll> PMID:34726235; Ighmbp2<em1Cx>/Ighmbp2<em1Cx> PMID:36413117; 1 more
- Mnx1 (motor neuron and pancreas homeobox 1): Mnx1<tm4(cre)Tmj>/Mnx1<+> PMID:23263861
- Gt(ROSA)26Sor (gene trap ROSA 26, Philippe Soriano): Gt(ROSA)26Sor<tm407(H1/tetO-RNAi:Large)Arte>/Gt(ROSA)26Sor<+> PMID:24132234
- Dst (dystonin): Dst<Tg4>/Dst<Tg4> PMID:24381311
- Chrne (cholinergic receptor, nicotinic, epsilon polypeptide): Chrne<tm1Jrs>/Chrne<tm1Jrs> PMID:9362465; Chrne<tm1Vwi>/Chrne<tm1Vwi> PMID:8917583; Chrne<tm2Vwi>/Chrne<tm2Vwi> PMID:22178625
- Tmem184b (transmembrane protein 184b): Tmem184b<Gt(IST10294F4)Tigm>/Tmem184b<Gt(IST10294F4)Tigm> PMID:27122027
- Slc16a3 (solute carrier family 16 (monocarboxylic acid transporters), member 3): Slc16a3<tm1Tac>/Slc16a3<tm1Tac> PMID:31837519
- Colq (collagen like tail subunit of asymmetric acetylcholinesterase): Colq<tm1Jrs>/Colq<tm1Jrs> PMID:10087275; Colq<tm2Jrs>/Colq<tm2Jrs> PMID:10087275
- Fbxo45 (F-box protein 45): Fbxo45<tm1Kei>/Fbxo45<tm1Kei> PMID:19398581
- Dync1h1 (dynein cytoplasmic 1 heavy chain 1): Dync1h1<tm1.1Sjki>/Dync1h1<+> PMID:29379136
- Lgals1 (lectin, galactose binding, soluble 1): Lgals1<tm1Rob>/Lgals1<tm1Rob> PMID:17486104
- Ecel1 (endothelin converting enzyme-like 1): Ecel1<tm1Hiki>/Ecel1<tm1Hiki> PMID:20484637
- Snta1 (syntrophin, acidic 1): Snta1<tm1Scf>/Snta1<tm1Scf> PMID:10995443
- Dhtkd1 (dehydrogenase E1 and transketolase domain containing 1): Dhtkd1<tm1Zgwg>/Dhtkd1<tm1Zgwg> PMID:29661920
- Chrna1 (cholinergic receptor nicotinic alpha 1 subunit): Chrna1<tm1Klee>/Chrna1<tm1Klee> PMID:20498043
- Vapb (vesicle-associated membrane protein, associated protein B and C): Vapb<tm1.1Tsud>/Vapb<tm1.1Tsud> PMID:26362257; Vapb<tm1.1Tsud>/Vapb<+> PMID:26362257
- Fus (fused in sarcoma): Fus<tm1.1Emcf>/Fus<+> PMID:29053787
- Lrp4 (low density lipoprotein receptor-related protein 4): Lrp4<mitt>/Lrp4<mitt> PMID:17119023; Lrp4<mte>/Lrp4<mte> PMID:17119023; Lrp4<tm2Her>/Lrp4<tm2Her> PMID:20454682; 2 more
- Matr3 (matrin 3): Matr3<em1Tcp>/Matr3<em1Tcp> PMID:33082323
- Nemf (nuclear export mediator factor): Nemf<tvrm116>/Nemf<tvrm116> PMID:32934225; Nemf<pdft>/Nemf<pdft> PMID:32934225; Nemf<em8Cx>/Nemf<em8Cx> PMID:32934225
- Mapt (microtubule-associated protein tau): Mapt<tm2.1(FUS)Neas>/Mapt<+> PMID:26842965; Mapt<tm3.1(FUS)Neas>/Mapt<+> PMID:26842965; Mapt<tm3.1(FUS)Neas>/Mapt<tm3.1(FUS)Neas> PMID:26842965
- Nrg1 (neuregulin 1): Nrg1<tm1Leth>/Nrg1<+> PMID:9110980
- Gas7 (growth arrest specific 7): Gas7<tm1Slch>/Gas7<tm1Slch> PMID:22662195
- Dmd (dystrophin, muscular dystrophy): Dmd<mdx>/Dmd<mdx> PMID:1686056; Dmd<mdx>/Y PMID:1686056
- Slc18a3 (solute carrier family 18 (vesicular monoamine), member 3): Chat/Slc18a3<tm1.1Vpra>/Chat/Slc18a3<tm1.1Vpra> PMID:19635813
- Kalrn (kalirin, RhoGEF kinase): Kalrn<tm2.1Npl>/Kalrn<tm2.1Npl> PMID:23116210
- Madd (MAP-kinase activating death domain): Madd<tm1Ytk>/Madd<tm1Ytk> PMID:11359932
- Lrsam1 (leucine rich repeat and sterile alpha motif containing 1): Lrsam1<Gt(RRK461)Byg>/Lrsam1<Gt(RRK461)Byg> PMID:23519028; Lrsam1<Gt(RRK461)Byg>/Lrsam1<+> PMID:23519028
- Dnajc5 (DnaJ heat shock protein family (Hsp40) member C5): Dnajc5<tm1Sud>/Dnajc5<tm1Sud> PMID:15091340
- Dok7 (docking protein 7): Dok7<tm1Yyam>/Dok7<tm1Yyam> PMID:16794080; Dok7<tm2Yyam>/Dok7<tm2Yyam> PMID:25237101
- Cacng2 (calcium channel, voltage-dependent, gamma subunit 2): Cacng2<stg>/Cacng2<stg> PMID:17320843
- Prkcq (protein kinase C, theta): Prkcq<tm1Litt>/Prkcq<tm1Litt> PMID:15084656; Prkcq<tm1Litt>/Prkcq<+> PMID:15084656
- Chrng (cholinergic receptor, nicotinic, gamma polypeptide): Chrng<tm1Mtak>/Chrng<tm1Mtak> PMID:12101101; Chrng<tm2(Chrne)Vwi>/Chrng<tm2(Chrne)Vwi> PMID:21305030
- Dctn1 (dynactin 1): Dctn1<tm1Cai>/Dctn1<+> PMID:18094236
- Clp1 (CLP1, cleavage and polyadenylation factor I subunit): Clp1<tm1.1Pngr>/Clp1<tm1.1Pngr> PMID:23474986
- Chchd10 (coiled-coil-helix-coiled-coil-helix domain containing 10): Chchd10<em8Lutzy>/Chchd10<+> PMID:30877432
- Pex10 (peroxisomal biogenesis factor 10): Pex10<m1Nisw>/Pex10<m1Nisw> PMID:25176044
- Atp2b1 (ATPase, Ca++ transporting, plasma membrane 1): Atp2b1<Tg(Thy1-CHMP2B*)1Rene>/Atp2b1<+> PMID:27329763; Atp2b1<Tg(Thy1-CHMP2B*)1Rene>/Atp2b1<Tg(Thy1-CHMP2B*)1Rene> PMID:27329763
- Rab18 (RAB18, member RAS oncogene family): Rab18<Gt(EUCE0233a03)Hmgu>/Rab18<Gt(EUCE0233a03)Hmgu> PMID:24764192
- Dnm2 (dynamin 2): Dnm2<tm2.1Ics>/Dnm2<+> PMID:32129442
- Clip3 (CAP-GLY domain containing linker protein 3): Clip3<tm1.1Ics>/Clip3<tm1.1Ics> PMID:23482493
- Chrnb1 (cholinergic receptor nicotinic beta 1 subunit): Chrnb1<tm1Sjb>/Chrnb1<tm1Sjb> PMID:17959719
- Slc5a7 (solute carrier family 5 (choline transporter), member 7): Slc5a7<tm1Rbl>/Slc5a7<tm1Rbl> PMID:15173594
- Utrn (utrophin): Utrn<tm1Jrs>/Utrn<tm1Jrs> PMID:9049252; Utrn<tm1Ked>/Utrn<tm1Ked> PMID:9049253
- Chat (choline O-acetyltransferase): Chat<tm1Fhg>/Chat<tm1Fhg> PMID:12533614; Chat<tm1.1Jrs>/Chat<tm1.1Jrs> PMID:12441053; Chat/Slc18a3<tm1.1Vpra>/Chat/Slc18a3<tm1.1Vpra> PMID:19635813
- Ret (ret proto-oncogene): Ret<tm1.2Pern>/Ret<tm1.2Pern> PMID:18216204
- Cpeb4 (cytoplasmic polyadenylation element binding protein 4): Cpeb4<tm1a(EUCOMM)Wtsi>/Cpeb4<tm1a(EUCOMM)Wtsi> PMID:27381259
- Dag1 (dystroglycan 1): Dag1<tm4.1Kcam>/Dag1<tm4.1Kcam> PMID:21388311
- Mmp3 (matrix metallopeptidase 3): Mmp3<tm1Mrl>/Mmp3<tm1Mrl> PMID:15044844
- Basp1 (brain abundant, membrane attached signal protein 1): Basp1<tm1Crni>/Basp1<tm1Crni> PMID:10871284; Basp1<tm2(Gap43)Crni>/Basp1<tm2(Gap43)Crni> PMID:10871284
- Gphn (gephyrin): Gphn<tm1Jrs>/Gphn<tm1Jrs> PMID:15689563
- Borcs5 (BLOC-1 related complex subunit 5): Borcs5<em1Jusb>/Borcs5<em1Jusb> PMID:32553155
- Mycbp2 (MYC binding protein 2, E3 ubiquitin protein ligase): Mycbp2<tm1.1Adia>/Mycbp2<tm1.1Adia> PMID:17901218
- Pcdha9 (protocadherin alpha 9): Pcdha9<em1Zhxu>/Pcdha9<em1Zhxu> PMID:38467605; Pcdha9<em2Zhxu>/Pcdha9<em2Zhxu> PMID:38467605
- Smn1 (survival motor neuron 1): Smn1<tm5(Smn1/SMN2)Mrph>/Smn1<tm5(Smn1/SMN2)Mrph> PMID:22802075
- Cacna2d2 (calcium channel, voltage-dependent, alpha 2/delta subunit 2): Cacna2d2<du>/Cacna2d2<du> PMID:17320843
- Uchl1 (ubiquitin carboxy-terminal hydrolase L1): Uchl1<tm1Dgen>/Uchl1<tm1Dgen> PMID:20080621
- Rapsn (receptor-associated protein of the synapse): Rapsn<tm1Jrs>/Rapsn<tm1Jrs> PMID:7675108; Rapsn<em1Gan>/Rapsn<em1Gan> PMID:31549961; Rapsn<em1Gan>/Rapsn<tm1Jrs> PMID:31549961
- Hspg2 (perlecan (heparan sulfate proteoglycan 2)): Hspg2<tm1Nid>/Hspg2<tm1Nid> PMID:11802174; Hspg2<tm1.1Soni>/Hspg2<tm1.1Soni> PMID:18647752; Hspg2<tm1Soni>/Hspg2<tm1Soni> PMID:22449950
- Stmn2 (stathmin-like 2): Stmn2<em1Jmi>/Stmn2<em1Jmi> PMID:35767949; Stmn2<em1Jmi>/Stmn2<+> PMID:35767949
- Usp14 (ubiquitin specific peptidase 14): Usp14<nmf375>/Usp14<nmf375> PMID:24358326; Usp14<ax-J>/Usp14<ax-J> PMID:24358326
- Slc6a5 (solute carrier family 6 (neurotransmitter transporter, glycine), member 5): Slc6a5<m1J>/Slc6a5<m1J> PMID:22272310
- Gars1 (glycyl-tRNA synthetase 1): Gars1<C201R>/Gars1<+> PMID:19470612; Gars1<Nmf249>/Gars1<+> PMID:22144914; Gars1<C201R>/Gars1<Nmf249> PMID:22144914; 1 more
- nmf67: nmf67/nmf67
- Setx (senataxin): Setx<tm1.1Als>/Setx<+> PMID:29725819
- Als2 (alsin Rho guanine nucleotide exchange factor): Als2<tm1Jei>/Als2<tm1Jei> PMID:16321985
- Skor2 (SKI family transcriptional corepressor 2): Skor2<Tn(sb-Tyr)1799B.CA7Ove>/Skor2<Tn(sb-Tyr)1799B.CA7Ove> PMID:21937600; Skor2<Tn(sb-Tyr)1799B.CA3Ove>/Skor2<Tn(sb-Tyr)1799B.CA3Ove> PMID:21937600
- Lamb2 (laminin, beta 2): Lamb2<tm1Jrs>/Lamb2<tm1Jrs> PMID:7885444

Further genes annotated to more specific terms (2):
Mdga2, Utp14b

Phenotype: abnormal neuromuscular synapse morphology
any structural anomaly of the membrane to membrane contact of a motor axon and a muscle myofiber that is responsible for the transmission of nerve impulses
Identifier: MP:0001053
Synonyms: abnormal neuromuscular junction morphology; abnormal NMJ morphology
Parent terms: is a abnormal somatic motor system morphology; is a abnormal synapse morphology
Child terms with annotated genes: failure of neuromuscular synapse presynaptic differentiation (4); failure of neuromuscular synapse postsynaptic differentiation (5); neuromuscular synapse degeneration (2)
